Organism: Candida dubliniensis CD36
Source: Gene Ontology annotations
Aspect: biological process
Evidence codes: IEA electronic annotation

Genes annotated directly (2):
- ARG8 (acetylornithine transaminase): acts upstream of or within, IEA
- CAR1 (arginase): acts upstream of or within, IEA

Further genes annotated to more specific terms (4):
ARG3 ARG5,6 CAR2 ECM42

GO term: arginine metabolic process
The chemical reactions and pathways involving arginine, 2-amino-5-(carbamimidamido)pentanoic acid.
Identifier: GO:0006525
Synonyms: arginine metabolism
Parent terms: is a amino acid metabolic process; is a carboxylic acid metabolic process
Child terms with annotated genes: L-arginine biosynthetic process (4); L-arginine catabolic process (2)
